Organism: Mus musculus
Source: TransmiR v3, ChIP-seq

Level 1: binding at a predicted promoter (20):
- mmu-mir-450a-2
- mmu-mir-542
- mmu-mir-216b
- mmu-mir-7076
- mmu-mir-708
- mmu-mir-151
- mmu-mir-1945
- mmu-mir-7656
- mmu-mir-101c
- mmu-mir-450a-1
- mmu-mir-124-3
- mmu-mir-6394
- mmu-mir-450b
- mmu-mir-30d
- mmu-mir-30b
- mmu-mir-676
- mmu-mir-7687
- mmu-mir-7025
- mmu-mir-10a
- mmu-mir-3059

Level 2: binding at a promoter supported by high-throughput data (2):
mmu-mir-511, mmu-mir-6996

Transcription factor: Mesp1 (mesoderm posterior 1)
